Organism: Homo sapiens
Source: DISEASES (Jensen lab), knowledge channel; confidence from 1 to 5

Genes annotated directly: confidence 5, MedlinePlus (4):
- GDF3 (growth differentiation factor 3)
- GDF6 (growth differentiation factor 6)
- MEOX1 (mesenchyme homeobox 1)
- MYO18B (myosin XVIIIB)

Term: ICD10:Q761
